# SOX7 (SRY-box transcription factor 7)

Organism: Homo sapiens
Source: ChEA3, GTEx co-expression library
Content: the 300 genes whose expression follows the factor's most closely across GTEx samples

Co-expressed genes (300):
MAST4 SEMA3F EPB41L4A FABP5 EPHA2 MPZL2 BHLHE40 LPAR6 ITPKC GRHL1 IVL HES2 MDFI TPRG1 PIM1 SERPINB13 TRIM16 CLCA2 TMPRSS11D TM4SF1 FZD10 BDKRB2 RAET1E SLK AQP3
DUSP7 SPRR1B CRABP2 DOCK6 S100A16 CDH5 GPR87 LYPD3 RHOV TMOD3 PLD2 TPRXL GJB2 CRYBG2 ADAM15 EFNB2 IGSF3 GRHL3 BARX2 PPL TMEM40 CALML3 SPNS2 KRT13 SPINK5
S100A14 EMP1 DSC2 PPP2R2A S100A10 MAP3K6 SULT2B1 HES1 ECSCR TNFAIP1 GPR157 SPRR1A ENDOU PIK3C2B EVPL PCDH1 TACSTD2 EVPLL RCOR1 PGLYRP3 CNFN MAB21L4 TMEM79 F11R LY6D
IQANK1 MIR205HG RHCG CTTNBP2NL TP53AIP1 ETS2 NMU PLEKHG1 BCL6B KLK10 EFNB1 TMPRSS11A KRT5 ALS2CL RAB38 NFE2L2 TP63 DSG3 JUP ARHGEF15 LAD1 SFN TNFRSF10A C19orf33 RASIP1
RAB25 SOX15 EPHA1 IER3 PRKCH SCEL KLF8 DLL4 ITPRIP RIPK4 CD93 LINC01290 NECTIN4 TRIM29 PCAT19 KLK11 ZNF185 C6orf132 SH3GL1 NCCRP1 RIN2 AFDN SLC10A6 HBEGF PLEKHN1
PGLYRP4 CDKN2B DSG1-AS1 SERPINB3 PTK6 FBXW10B ZBTB7C SMAGP RREB1 IRX4 SERTAD2 CELSR1 TTC22 TMPRSS11GP CLIC3 VSIG10L FAM110D CLEC1A COX4I2 CD164L2 EMP2 ZFP36 EPHX3 CAPNS2 SACK1A
PKP3 NCK1 MAL2 FAM162B TRIP10 TSPAN14 KRT15 ARF6 GLTP KLK8 GPR4 FAM110C PGM2 SDC1 BICD2 TMPRSS11E WNT3A GABRE CSTA NUAK2 ALOX12 MYC PPP1R13L CH25H A2ML1
PRRG4 SACK1H RARG TMPRSS11F ALDH3B2 RAB11A IRF6 CDCP1 CARD14 LRRC32 CERS3 HCG22 LINC00958 IPPK SLC25A43 SLCO4A1-AS1 MALL TMEM184A FGFBP1 EDAR IL18 GJB6 ZNF750 UGCG KRT6A
N4BP3 ZSWIM4 SLCO4A1 CAST GSTP1 PDGFB ITGA2 RNF223 DENND2C GJB5 PEDS1 SCEL-AS1 DOCK9 GRB7 SACK1B SPRR3 ZDHHC5 CLTB GSPT2 BNIPL PROM2 SHB PLA2G3 KLF5 GNA15
RAMP3 MMRN2 EPS8L1 P2RY1 B3GNT5 HOXB1 THBD CCDC120 SHROOM4 SOX17 IL1RN ARL4D NCKAP5 RNF222 KLF3 TBC1D10A RNF225 CYSRT1 GSDMC MAFF SACK1C COXFA4L2 CLEC14A SERPINB4 ETV3
LINC02178 PTBP3 GIPC1 FAM135A TIE1 MYCT1 DUOXA1 ROBO4 KANK3 KLF4 HNRNPA1P33 NRARP TGM1 SOWAHC PRICKLE3 PERP CSNK1A1 SNRK SPINK7 TFAP2C IL20RB ELK3 PKP4-AS1 MUC21 RAB14
RHOD PRDM1 TANC1 ZC3H12A MGST2 ADCY4 S100A2 CCNL1 FAM43A TEK YES1 ZNF121 ARK2N RAET1G STK24 CALCRL EHF ABTB3 ESRP1 PRSS27 KLHL22 PNP RAMP2 TMPRSS11BNL EMCN
